# Chronic disseminated intravascular coagulation

Organism: Homo sapiens
Source: Human Phenotype Ontology gene annotations

A chronic form of disseminated intravascular coagulation in which a persistent weak or intermittent activating stimulus is present and destruction and production of coagulation factors and platelets are balanced.

Genes with this phenotype in their diseases (1):
- GNA14 (G protein subunit alpha 14): Kaposiform hemangioendothelioma (ORPHA:2122, frequent)

Identifier: HP:0005520
Synonyms: Chronic consumption coagulopathy; Compensated disseminated intravascular coagulation
Parent terms: is a Disseminated intravascular coagulation
